Hyperalgesia MP:0005407
Mus musculus, Enrichr library MGI Mammalian Phenotype Level 4 2024

Set type: genes associated with a phenotype
Resource: http://www.informatics.jax.org/

Genes (16):
Adora1 Asic3 Gria2 Sstr4 Aldh2 Caskin1 Lep Ptger1 Smn1 Cgnl1 Tacr1 Dolk Cnrip1 Trpa1 Scn10a Gnao1
